Transcription factor: UBP1 (upstream binding protein 1)
Species: Homo sapiens
Database: ChEA3 tissue library, endocrine glands
Content: genes co-expressed with the factor in samples of this tissue

Co-expressed genes (300):
DDX42, PDCD6IP, GLYR1, SYNCRIP, SMG7, SF1, APP, ILF3, EXOC7, RAI1, DCAF8, SPRED2, ZNF512B, AKT1, SLC41A1, CPSF7, GORASP1, TOP2B, NCSTN, ANKS6, LRP11, GPR107, SRRM2, PIP4K2B, TGOLN2,
HNRNPA2B1, TATDN2, GANAB, MSN, UBTF, SMARCD1, U2AF2, AP2B1, ACIN1, SEPTIN2, PPP4R1, SPIN1, PHF2, TMEM9B, STT3B, CTNNA1, MSL1, HDAC7, ZDHHC6, SLTM, ZDHHC5, PAFAH1B1, ADAR, TMEM248, RAB11FIP3,
MAPK14, DHX9, HNRNPA3, RYK, CTBP2, RUSF1, WDR6, RNF146, FLII, HDAC1, CLPTM1L, EIF3C, PBX2, SNX33, SMARCD2, UBQLN2, TXNDC11, MATR3, LAMA5, NDFIP1, ATXN7L3, GBA2, C2CD5, HNRNPR, CDC42BPB,
TRIM26, ARHGEF17, ZNF740, ADD1, RBM15B, FAR1, SRPRA, FAM120A, SNRNP200, BCL9, FAM8A1, EIF4G2, ZBTB4, SRSF1, FHOD1, SEPTIN8, VPS39, RNPEP, ARHGAP27, RNF38, SACM1L, TM9SF2, NT5C2, DNAJB11, MAP3K7,
CTSZ, TFE3, LARP1, EFR3A, TBCD, PRRC2A, MEF2D, SNX1, TMX3, CYFIP1, PLXNB2, TMEM243, ARR3, TOMM20, PARP4, MSTO2P, COPB2, AAGAB, VAMP4, NBR1, PDIA3, FCHO2, HNRNPD, PLXNB1, EMB,
UNK, POGZ, VANGL2, RING1, PI4KB, TEX261, DSTNP1, CEP170B, ENG, FCF1P2, MAPKAP1, VAV2, RFXAP, NPHP4, AKAP1, PRKXP1, SSH3, ACTR2, UXS1, SLC39A7, ABCA2, ATP13A1, NDST1, ARAP3, PNN,
SEPTIN10, TDRP, MYO1C, RHPN1, GNB1, SNPH, TRAK1, EHD4, ARMCX2, KCTD10, TNRC18, CPSF1, EIF2B5, ZMIZ2, GOPC, WDR88, PTK7, AC255361.1, GNL1, GJD3, FAM3C, MINK1, CTBP1, PTMA, AGRN,
NKX2-1, DNASE1L1, HNRNPA0, HNRNPH1, SS18, SH3GLB1, PLCG1, SEC61A1, DDX5, LRRC47, LEMD2, NFE2L1, PUM2, SDF4, PPARD, PIGG, ISY1-RAB43, WRNIP1, C21orf140, RAPGEF3, COPA, RASA1, PYGB, MAP4, WWC2,
IFFO2, RIPK1, SLC38A10, PRR12, UPF1, AKAP17A, RPN2, TAOK2, RXRB, WDR1, HNRNPU, BCLAF1, EPS8L2, USP7, IPO13, KIAA0753, STIM1, STK24, ZC3H7B, JRKL, FHIP1B, SKI, PTP4A2, ADK, ARVCF,
ARL1, STK36, STAT6, HSD17B4, TAF15, PIP5K1C, KCNC3, PATZ1, PI4KA, VEGFA, DAP, TLE3, ZNF319, GGT7, LRRC14, PPP6R1, TMEM129, ZDHHC2, DVL3, URI1, PDIK1L, DNAJC11, HNRNPUL2, MTMR1, PRPF6,
IGSF8, RBPMS, MARF1, NIBAN2, IVNS1ABP, LSM14A, POLG, EFHD2, SEMA4B, FUS, LUC7L2, RAB10, TCF20, FAM199X, EDEM1, SLC30A1, CDC25B, TPT1, RGL3, EEF1A1, DUOXA1, ABL1, PJVK, SH2D4A, PTPRF,
OGFR, SLAIN2, PEX5, SUSD6, AGAP3, RHOQ, PKP4, EP400, SLC25A36, SEPTIN9, PBXIP1, LENG8, NARS1, HNRNPA1, SCARB2, MAGOH2P, AK2, MAPK11, RBL2, CDC50A, CIC, SUPT5H, GSDMD, TRAM1, PLPP3
